Organism: Homo sapiens
Source: Harmonizome dataset GO Biological Process Annotations 2015
Set type: biological process

Genes (45):
PRKAR2A, ADCY3, PDPN, ADCY1, AQP6, EDN1, ADCY2, CFTR, UPK3A, ADCY5, AQP2, NHERF4, AVP, SLC14A1, AQP9, ADCY9, SLC26A6, AVPR2, RAB11FIP2, ADCY6, PRKAR2B, MIP, HAS2, MYO5B, AQP10,
RAB11A, PRKAR1B, PRKACG, EDNRB, AQP4, AQP1, ADCY7, AQP8, AQP5, PRKACA, AQP7, SLC4A11, CSF2, ADCY4, PRKAR1A, ADCY8, AQP3, HYAL2, AQP11, PRKACB

Gene set: fluid transport
The directed movement of substances that are in liquid form in normal living conditions into, out of or within a cell, or between cells, by means of some agent such as a transporter or pore. (Gene Ontology, GO_0042044)
Link: http://amigo.geneontology.org/amigo/term/GO:0042044
